# GO0015949 nucleobase containing small molecule interconversion

Organism: Homo sapiens
Source: miEAA, miRWalk GO mature

microRNAs (58):
hsa-miR-92a-3p hsa-miR-425-5p hsa-miR-142-3p hsa-miR-342-3p hsa-let-7b-5p hsa-miR-26b-5p hsa-let-7c-5p hsa-let-7g-5p hsa-miR-192-5p hsa-miR-877-3p hsa-miR-10a-5p hsa-miR-193a-3p hsa-miR-149-5p hsa-miR-221-3p hsa-miR-24-3p hsa-miR-1-3p hsa-miR-7-5p hsa-miR-30a-5p hsa-miR-155-5p hsa-miR-1229-3p hsa-miR-125a-5p hsa-miR-374b-5p hsa-miR-423-5p hsa-miR-769-5p hsa-miR-769-3p
hsa-miR-26a-5p hsa-miR-504-5p hsa-miR-103a-3p hsa-miR-98-5p hsa-miR-128-3p hsa-miR-124-3p hsa-miR-30c-5p hsa-miR-744-5p hsa-miR-100-5p hsa-miR-1260b hsa-let-7a-5p hsa-miR-3176 hsa-miR-125b-5p hsa-miR-34a-5p hsa-miR-193b-3p hsa-let-7e-5p hsa-miR-122-5p hsa-miR-484 hsa-miR-17-5p hsa-let-7i-5p hsa-miR-615-3p hsa-miR-590-3p hsa-miR-320a-3p hsa-miR-215-5p hsa-miR-27a-3p
hsa-miR-183-5p hsa-miR-378a-3p hsa-miR-1301-3p hsa-miR-450b-5p hsa-miR-222-3p hsa-miR-16-5p hsa-miR-186-5p hsa-miR-197-3p
